abnormal vascular development
Mus musculus, Mouse Genome Informatics, Mammalian Phenotype annotations of single-gene genotypes

aberrant process of vascular formation

Identifier: MP:0000259
Synonyms: vascular development abnormalities
Parent terms: is a abnormal blood vessel morphology; is a abnormal cardiovascular development
Child terms with annotated genes: abnormal angiogenesis (381); abnormal vasculogenesis (55); abnormal vitelline vasculature morphology (229); abnormal vascular endothelial cell development (31); abnormal fetal ductus arteriosus morphology (19); abnormal vascular smooth muscle development (1); abnormal perineural vascular plexus morphology (6); abnormal vascular plexus formation (4); abnormal blood vessel lumen formation (1)
Further genes annotated only to more specific terms: 459

Genes whose perturbation gives this phenotype (87):
- Angpt1 (angiopoietin 1): Angpt1<tm1Sato>/Angpt1<tm1Sato> PMID:8980224; Angpt1<tm2Sato>/Angpt1<tm2Sato> PMID:8980224
- Cdh5 (cadherin 5): Cdh5<tm1.1Pec>/Cdh5<tm1.1Pec> PMID:10428027; Cdh5<tm1Pec>/Cdh5<tm1Pec> PMID:10428027; Cdh5<tm2Pec>/Cdh5<tm2Pec> PMID:10428027
- Pkn2 (protein kinase N2): Pkn2<tm1a(KOMP)Wtsi>/Pkn2<tm1a(KOMP)Wtsi> PMID:26774483
- Mapk7 (mitogen-activated protein kinase 7): Mapk7<tm1Kda>/Mapk7<tm1Kda> PMID:12093914; Mapk7<tm1Wnt>/Mapk7<tm1Wnt> PMID:12221099
- Eng (endoglin): Eng<tm1Dyl>/Eng<tm1Dyl> PMID:10348742
- Acvrl1 (activin A receptor, type II-like 1): Acvrl1<tm1Spo>/Acvrl1<tm1Spo> PMID:12970115; Acvrl1<tm1Spo>/Acvrl1<tm1Enl> PMID:12970115
- Map3k7 (mitogen-activated protein kinase kinase kinase 7): Map3k7<Gt(XB444)Byg>/Map3k7<Gt(XB444)Byg> PMID:16556914
- Nrp1 (neuropilin 1): Nrp1<tm1Hfu>/Nrp1<tm1Hfu> PMID:11891274
- Map3k3 (mitogen-activated protein kinase kinase kinase 3): Map3k3<tm1Bisu>/Map3k3<tm1Bisu> PMID:10700190
- Anxa2 (annexin A2): Anxa2<tm1Kah>/Anxa2<tm1Kah> PMID:14702107
- Slfn14 (schlafen 14): Slfn14<em1Nvm>/Slfn14<em1Nvm> PMID:33496736
- Mirc55: Mirc55<tm1.1Eno>/Mirc55<tm1.1Eno> PMID:18694565
- Cul7 (cullin 7): Cul7<tm1Jdec>/Cul7<tm1Jdec> PMID:12904573
- Mef2c (myocyte enhancer factor 2C): Mef2c<tm1Eno>/Mef2c<tm1Eno> PMID:9778514
- Smad5 (SMAD family member 5): Smad5<tm1Cxd>/Smad5<tm1Cxd> PMID:10079220
- Aldh1a2 (aldehyde dehydrogenase family 1, subfamily A2): Aldh1a2<grim>/Aldh1a2<grim> PMID:21305688
- Fzd4 (frizzled class receptor 4): Fzd4<tm1Nat>/Fzd4<tm1Nat> PMID:16093361
- Flvcr1 (feline leukemia virus subgroup C cellular receptor 1): Flvcr1<tm1Etol>/Flvcr1<tm1Etol> PMID:23187127
- Runx2 (runt related transcription factor 2): Runx2<tm1Gss>/Runx2<tm1Gss> PMID:11438701
- Mgat1 (mannoside acetylglucosaminyltransferase 1): Mgat1<tm1Jxm>/Mgat1<tm1Jxm> PMID:8187759
- Fbxw7 (F-box and WD-40 domain protein 7): Fbxw7<tm1Kin>/Fbxw7<tm1Kin> PMID:14672936; Fbxw7<tm1.1Kei>/Fbxw7<tm1.1Kei> PMID:17984302
- Myc (Myc proto-oncogene, bHLH transcription factor): Myc<tm1Jlc>/Myc<tm1Jlc> PMID:12368264
- Senp1 (SUMO1/sentrin specific peptidase 1): Senp1<tm1.1Wami>/Senp1<tm1.1Wami> PMID:20457756
- Flvcr2 (feline leukemia virus subgroup C cellular receptor 2): Flvcr2<tm1.2Tda>/Flvcr2<tm1.2Tda> PMID:32369453
- Mpi (mannose phosphate isomerase): Mpi<Gt(OST90588)Lex>/Mpi<Gt(OST90588)Lex> PMID:16339137
- Pik3ca (phosphatidylinositol-4,5-bisphosphate 3-kinase catalytic subunit alpha): Pik3ca<tm1Bvan>/Pik3ca<tm1Bvan> PMID:18449193
- Hif1a (hypoxia inducible factor 1, alpha subunit): Hif1a<tm1Jhu>/Hif1a<tm1Jhu> PMID:9436976
- Nus1 (NUS1 dehydrodolichyl diphosphate synthase subunit): Nus1<tm1.2Qrm>/Nus1<+> PMID:26746789
- Elp1 (elongator complex protein 1): Elp1<Gt(BGB184)Byg>/Elp1<Gt(BGB184)Byg> PMID:19015235
- Flt4 (FMS-like tyrosine kinase 4): Flt4<tm1Ali>/Flt4<tm1Ali> PMID:9794766
- Tbx20 (T-box 20): Tbx20<tm1Akis>/Tbx20<tm1Akis> PMID:15901664
- Robo4 (roundabout guidance receptor 4): Robo4<tm1Kzh>/Robo4<tm1Kzh> PMID:24355925
- Arhgap31 (Rho GTPase activating protein 31): Arhgap31<tm1.2Itl>/Arhgap31<tm1.2Itl> PMID:27270835; Arhgap31<tm1.1Itl>/Arhgap31<tm1.2Itl> PMID:27270835
- Fli1 (Fli1 proto-oncogene, ETS transcription factor): Fli1<tm1Adh>/Fli1<tm1Adh> PMID:10981960
- Bcas3 (BCAS3 microtubule associated cell migration factor): Bcas3<tm1.1Msin>/Bcas3<tm1.1Msin> PMID:29618843
- Aggf1 (angiogenic factor with G patch and FHA domains 1): Aggf1<Gt(PT036)Byg>/Aggf1<+> PMID:27522498; Aggf1<tm1Qkw>/Aggf1<+> PMID:27522498
- Tsc2 (TSC complex subunit 2): Tsc2<tm2.2Djk>/Tsc2<tm2.2Djk> PMID:19357198
- Ankrd17 (ankyrin repeat domain 17): Ankrd17<tm1.1Yty>/Ankrd17<tm1.1Yty> PMID:19619540
- Wdr83 (WD repeat domain containing 83): Wdr83<tm1Guwo>/Wdr83<tm1Guwo> PMID:19726548
- Ldb1 (LIM domain binding 1): Ldb1<tm1.1Gsv>/Ldb1<tm1.1Gsv> PMID:23390196
- Flt1 (FMS-like tyrosine kinase 1): Flt1<tm2Msh>/Flt1<tm2Msh> PMID:15601855; Flt1<tm1Jrt>/Flt1<tm1Jrt> PMID:7596436
- Etv2 (ets variant 2): Etv2<Gt(141.1H7)Cmhd>/Etv2<Gt(141.1H7)Cmhd> PMID:19129488
- Lemd3 (LEM domain containing 3): Lemd3<Gt(XST167)Byg>/Lemd3<Gt(XST167)Byg> PMID:16943282
- Tmod1 (tropomodulin 1): Tmod1<tm1Sung>/Tmod1<tm1Sung> PMID:12543641
- Ahdc1 (AT hook, DNA binding motif, containing 1): Ahdc1<em#Oro>/? PMID:35585237
- Epha2 (Eph receptor A2): Epha2<Gt(ROSABetageo)CN3Yiw>/Epha2<Gt(ROSABetageo)CN3Yiw> PMID:11287184
- Ncoa6 (nuclear receptor coactivator 6): Ncoa6<tm1Hhs>/Ncoa6<tm1Hhs> PMID:15143190
- Rasip1 (Ras interacting protein 1): Rasip1<tm1.1Oncl>/Rasip1<tm1.1Oncl> PMID:21396893
- Hacd2 (3-hydroxyacyl-CoA dehydratase 2): Hacd2<tm1b(EUCOMM)Hmgu>/Hacd2<tm1b(EUCOMM)Hmgu> PMID:36693621
- Egfl7 (EGF-like domain 7): Egfl7<Gt(OST80956)Lex>/Egfl7<Gt(OST80956)Lex> PMID:17626061; Egfl7<tm1Wye>/Egfl7<tm1Wye> PMID:17626061
- Capn2 (calpain 2): Capn2<tm1Tcs>/Capn2<tm1Tcs> PMID:21791606
- Lepr (leptin receptor): Lepr<db>/Lepr<db> PMID:431046
- Rapgef2 (Rap guanine nucleotide exchange factor (GEF) 2): Rapgef2<tm1.1Tkat>/Rapgef2<tm1.1Tkat> PMID:17826737; Rapgef2<tm1.2Hous>/Rapgef2<tm1.2Hous> PMID:20595512
- Setd5 (SET domain containing 5): Setd5<tm1.1Mgn>/Setd5<tm1.1Mgn> PMID:27864380
- Apela (apelin receptor early endogenous ligand): Apela<tm1.2Brre>/Apela<tm1.2Brre> PMID:28663440
- Kank4 (KN motif and ankyrin repeat domains 4): Kank4<em1Jhhu>/Kank4<em1Jhhu> PMID:35477278
- Med23 (mediator complex subunit 23): Med23<tm1Berk>/Med23<tm1Berk> PMID:19417216
- Dll4 (delta like canonical Notch ligand 4): Dll4<tm1Jrt>/Dll4<tm1Jrt> PMID:15466159; Dll4<tm1Nwg>/Dll4<+> PMID:15520367
- Ptprj (protein tyrosine phosphatase receptor type J): Ptprj<tm1Taka>/Ptprj<tm1Taka> PMID:12588999
- Poglut1 (protein O-glucosyltransferase 1): Poglut1<Gt(IST10323G11)Tigm>/Poglut1<Gt(IST10323G11)Tigm> PMID:21490058
- Erg (ETS transcription factor): Erg<tm2Poet>/Erg<tm2Poet> PMID:22932696
- Disp1 (dispatched RND transporter family member 1): Disp1<icb>/Disp1<icb> PMID:15576405
- pal: pal/pal PMID:21305688
- Rhob (ras homolog family member B): Rhob<tm1Gcp>/Rhob<tm1Gcp> PMID:14597666
- Fgfrl1 (fibroblast growth factor receptor-like 1): Fgfrl1<tm1.1Ptew>/Fgfrl1<tm1.1Ptew> PMID:19383940
- Kat6a (K(lysine) acetyltransferase 6A): Kat6a<tm1b(EUCOMM)Wtsi>/Kat6a<tm1b(EUCOMM)Wtsi> PMID:24646517
- Arid1a (AT-rich interaction domain 1A): Arid1a<m1Mag>/Arid1a<m1Mag> PMID:23129809
- m4Sapc: m4Sapc/m4Sapc PMID:16354937
- Atp2a2 (ATPase, Ca++ transporting, cardiac muscle, slow twitch 2): Atp2a2<tm1.1Raco>/Atp2a2<tm1.1Raco> PMID:24920669
- Zmiz1 (zinc finger, MIZ-type containing 1): Zmiz1<tm1Zsu>/Zmiz1<tm1Zsu> PMID:17967885
- Kdr (kinase insert domain protein receptor): Kdr<tm1.1Eia>/Kdr<tm1.1Eia> PMID:20065093
- Fn1 (fibronectin 1): Fn1<tm4Hyn>/Fn1<tm4Hyn> PMID:17706958
- Pcnt (pericentrin (kendrin)): Pcnt<Gt(RRU388)Byg>/Pcnt<Gt(RRU388)Byg> PMID:25220058
- Ptch1 (patched 1): Ptch1<wig>/Ptch1<wig> PMID:21305688
- Ccdc134 (coiled-coil domain containing 134): Ccdc134<tm1.2Jhua>/Ccdc134<tm1.2Jhua> PMID:29115376
- Crebbp (CREB binding protein): Crebbp<Gt(U-San)112Imeg>/Crebbp<Gt(U-San)112Imeg> PMID:10216070
- Bmp10 (bone morphogenetic protein 10): Bmp10<tm1Shou>/Bmp10<tm1Shou> PMID:23812757
- Samd1 (sterile alpha motif domain containing 1): Samd1<tm1Pfi>/Samd1<tm1Pfi> PMID:36810619
- Ptk2 (PTK2 protein tyrosine kinase 2): Ptk2<tm1Imeg>/Ptk2<+> PMID:12595342; Ptk2<tm1.1Itl>/Ptk2<tm1.1Itl> PMID:20442405
- Tbx6 (T-box 6): Tbx6<tm1Pa>/Tbx6<tm1Pa> PMID:9490412
- Jag1 (jagged 1): Jag1<tm1Grid>/Jag1<tm1Grid> PMID:10196361; Jag1<Ndr>/Jag1<Ndr> PMID:20720151
- Whl (wheels): Whl/Whl PMID:11356033
- Dmp1 (dentin matrix protein 1): Dmp1<tm1Mis>/Dmp1<tm1Mis> PMID:21542006
- Psen1 (presenilin 1): Psen1<tm1Hko>/Psen1<tm1Hko> PMID:12834865
- Vegfa (vascular endothelial growth factor A): Vegfa<tm1Dco>/Vegfa<tm1Dco> PMID:8602241
- Notch1 (notch 1): Notch1<sot>/Notch1<sot> PMID:21305688
- Il11ra1 (interleukin 11 receptor subunit alpha 1): Il11ra1<tm1Gos>/Il11ra1<tm1Gos> PMID:15499555
